CONNECTIVE TISSUE
Homo sapiens, Enrichr library TISSUES Experimental 2025

Set type: genes or proteins expressed in a tissue or cell type
Resource: https://tissues.jensenlab.org/Search

Genes (1249):
RPS24, SFRP4, CNTD1, UQCR10, FOLR2, PPP3R1, GPR15, CMSS1, RABGAP1L, SP7, FZD4, SUCLG1, ZNF44, HNRNPUL2, CD36, HDGFL2, EEF1D, ZBTB38, CAPRIN1, WASF3, COX7A2, ADGRF5, CHI3L1, CEACAM6, UNC45B,
KCNA3, ASTL, CHCHD3, SLIT3, DNAH10, PCSK1N, CRABP2, EXOC3L1, PPIB, DCN, TNRC6B, GAMT, CCNI2, BCAS2, PIP4K2B, CNOT7, TNS2, TMEM233, BICDL2, PDLIM3, DES, COMP, MAP4K4, ENOX1, MLEC,
NPR1, RIDA, EXOC3L2, RNASEK, EHD3, ATP5MK, NOTCH2, MGA, DOK7, SCD, MAPKAPK2, CATSPERZ, EVI2B, IFT74, ASAH1, AOC3, STOML1, MYH11, PCDH18, HSP90AA1, POLR2K, VGLL3, RTBDN, TOMM6, PTP4A2,
NLN, RPL28, SDF4, PARG, NUMA1, OR56B4, KCNJ10, CKAP5, PFN1, HACD1, PECR, SPIC, ARIH2, HSPA8, MYL12B, COX17, RNF34, GPT2, F8A3, TMEM63C, USF2, ZNF43, WDR82, ZNF121, ARHGEF2,
IGFBP5, SRPRA, PPIL6, RERGL, ACSS2, PRR13, TMEM156, SH2D4B, HEATR1, CIDEA, TOX4, HLA-F, IL1RN, ABCG8, CLIC1, EXOC7, NCKAP1L, SAA2, NUCKS1, LCN2, CDT1, H1-0, NKG7, ANXA2, STAC,
CXCL1, RIMS1, TAB2, ARHGAP5, GSTO1, MEA1, ZNRF1, RPL37, HAP1, OSBP2, DMRTB1, FMOD, PKD1, ACP5, CCDC47, MESP1, SLC25A3, IPO7, KRTCAP2, MCAM, PHLDB3, RPL7A, CSRNP3, DEK, ZFYVE28,
PEA15, ETFB, PTPRCAP, AQP7, VIM, PLA2G7, ANKRD36C, AKIRIN1, TRAPPC2, EIF4B, IFT38, CNN3, TMPRSS3, MYBPC2, CEP63, SHISA6, TRIP10, LDLRAD2, GSG1L, DHRS4L2, GALNT3, DUSP9, ORMDL3, MSH4, MORC3,
CRABP1, ZNG1B, KLHL32, RAB39B, ZNF227, EFR3B, WWP1, LYRM1, EIF4A1, SYN3, TRIM41, ERAP1, BLTP2, RUNDC3A, COL6A1, HELZ, LOC100288966, SEC31A, FSIP2, FOXC2, ETFRF1, ZNF106, DEFB1, YTHDC1, RBM5,
APLP2, NLRP13, RRAGA, PYGL, MRPS21, MKNK1, HNRNPM, SPMIP10, HERC1, LILRB5, RAB8A, RPL4, ARHGDIB, RPL7, GBP1, RPL18, AKAP8, IFNE, CLDN7, CDC42BPB, ARF3, MCTP1, LTBR, JAZF1, KIAA1549,
PSMC3, GOLGB1, ACTL6A, CCND1, NOP53, MDP1, MUC6, GPR152, CREBL2, MTURN, SLC35A2, CPNE8, PKDCC, C4B, VPS54, FRMPD4, ITGA7, CNOT12, MFAP4, NR2C1, KLF9, PPP1R10, GUCD1, COL4A2, EZH1,
SPRY2, RPS16, FAM50A, RGS2, SBNO1, RNASE4, MS4A10, APBA2, TGFB1, BTG2, TSPAN6, SETD3, GBX2, LAP3, ATP2A1, KRT81, FGF7, LRRC56, PPP5C, SNX19, MPHOSPH8, CIRBP, DOCK8, KLHL2, PURG,
PTP4A1, RPS12, NACA, SDR39U1, REEP3, LGSN, SERINC3, FCGR2B, PTPRC, BHLHE41, LAMTOR4, NOP14, MYL7, CACNA2D1, DDAH2, ARPC1A, ANXA11, SLC3A2, TOMM5, OR6F1, ATP5F1D, RLF, NHEJ1, MYH6, TSPAN14,
SEPTIN8, USP17L15, SPDYE3, RBPJ, SART3, PDCD6IP, HNRNPA2B1, DHX15, TMSB10, MT1F, CD9, MAB21L2, NDUFS2, CYBB, LYST, SYNPO2, ALDH2, ZNF808, ALKBH5, RTCB, LYL1, NCSTN, TSPYL1, SLAIN2, SEC11C,
PIM3, CD248, GPAM, SPCS1, CKS1B, POTEC, SAT2, PDE6B, BPTF, TEX13B, MTRES1, TARP, MYL9, AHCYL1, GADD45A, USP17L21, PDK4, HAPLN1, SMTNL1, EHMT1, RGPD8, LKAAEAR1, FOXJ3, ETS2, ACOT7,
CNEP1R1, SPAG9, RPS23, ZNF540, CTSS, TRAPPC1, TRIM59, UBE2V2, SLC35A4, CCDC80, H1-2, ALDH9A1, FAH, PCARE, PITPNB, RGPD4, TRAPPC5, RPS13, RTCA, CREG1, SRSF6, ARHGEF6, NHLRC3, PUM3, RBM26,
TNFSF15, TH, TAGLN, TTLL6, PBDC1, RBM14-RBM4, HEG1, DAXX, RBPMS, RBMS2, PCDHB6, SIGLEC8, RC3H2, NDUFA6, NOM1, SART1, SAP30BP, CEACAM7, ASPH, HDLBP, FAM89B, RPL31, MYL11, KAT6A, EME1,
EMP3, CTNNAL1, SETX, IFI6, KLF11, TP53AIP1, MAP3K15, ATP1B1, DGAT2, CSF1, ZNF623, SNRPN, GLIS2, DYNLT5, YIPF3, PPP1CB, CALU, TMEM184B, RPS11, CD63, RPL18A, PRRC2B, DLAT, DOCK11, CYBRD1,
MYO1B, BOLA3, APP, TWF2, GAP43, TGFBI, COL6A3, CD320, H2AZ2, ID4, ZNF506, UQCRFS1, ZNFX1, PGRMC2, NBEAL1, SDC2, EHHADH, LGALS8, SSMEM1, UCN, CTSZ, UBL3, CD163L1, PSMB2, MTFR1L,
ARID4B, GNG11, ANP32B, ZFP91, MARCO, RBBP6, SYNE2, PTPN11, CAVIN1, RPL10A, UBTF, MAFF, NCAM2, COQ5, SEC11A, BTG1, ERGIC1, CANX, NEIL2, MIX23, AKIRIN2, GXYLT2, POLE4, REG4, CLEC14A,
NELFE, CCDC107, SYNGR2, MUC4, GPR3, KRT19, EXOC3, MRFAP1L1, UBE2V1, MARCHF10, HOMER3, ETHE1, POTEG, PDHX, ITPRIPL2, DPPA2, EMB, UBE2E1, SRRM2, USP44, ADGRE3, AMN, PER2, NOC3L, TCN2,
MGST3, TAGLN2, STK24, SKA2, HIPK3, ZNF574, HLA-A, TCIM, FUBP1, CEP112, COX5A, HINT2, NEUROG2, RPL36A, TMCO1, TRIM8, CARTPT, QKI, TMEM255B, PRR30, PRLH, DLX4, ATP6V0A1, ASCL4, DECR2,
NDUFV1, HLA-DMA, TARS3, CIDEB, KIF5C, MBNL2, ZBTB16, PNPO, HOXD11, ACAN, MRPL45, DCAF5, CFAP157, CDC26, LIMD2, IFNGR1, PIGR, PFDN6, ST3GAL4, MAGED2, PPP2R1A, IMP4, ENSA, OGFRL1, UBL5,
YME1L1, DRC11, LRRC61, SPATA33, GAPVD1, LPGAT1, CEBPZ, RGS19, CDC37L1, DYNLL2, CALM3, SVOP, ANKRD36, RPL32, FGF5, FOXA3, DPEP1, JCAD, APOD, VCP, UCP3, STX10, MED13, OR2A25, TOB2,
F13A1, PRKAR2B, CABP7, ITGB1BP1, MAP3K21, MGST1, EBF1, SLC6A5, OTUD5, EIF3K, TDRD3, CMTM5, RP9, PLSCR5, TLK2, SH2B3, ATP6V1B2, NKX6-3, ABHD14B, EIF3G, N4BP2L2, ILF3, ZSCAN2, TMEM256, ZNF559,
CTIF, HNRNPK, ATP6V0C, PRICKLE2, ADM, SF3B3, UBA6, GSTO2, ERP29, HBG1, ITGA1, CYP21A2, CARD9, NOXO1, MRPL36, VPS13D, RNF181, RPL22L1, CRISP3, KMT2E, DUSP8, RDH5, ACACB, SRSF1, CNOT11,
CAPN9, DYNLL1, DCTN6, ABCF1, HLA-E, FGF17, TIMM13, MORN2, AP1B1, FKBP2, GJD2, LAMP5, CEACAM5, GCNT4, CA13, SERBP1, SCN7A, UGT2B15, RPS19, FUCA1, PPP1R1A, MITF, CAV2, SSR2, EEIG1,
TCEAL4, TMEM167A, HTRA1, TMA7, SAFB, CCKBR, MRPS18B, TGOLN2, LRRC58, HUNK, CCND2, CRIM1, DUSP6, TXNL4A, MTERF2, SAP30, CACNA1G, GUCA2A, IGFBP4, MT2A, HIPK2, RPL23A, LACTB2, EFTUD2, MTARC1,
TMEM121B, PQBP1, ANKRD31, SRPRB, CTSL, KDM3A, BGN, GABRA6, SMARCD2, VKORC1L1, CALHM3, VAMP2, SNX27, PSME2, GUCA1B, HLA-DRA, REEP4, SAFB2, SERPINB1, PPP1R18, SCAF8, RPP38, CLCA1, LRRC59, PPM1G,
ATP1B4, RPS9, PCDH9, AGAP4, NFYB, HYPK, SFT2D2, ANGPTL6, RASEF, FAAP24, SLC8A1, COX6A2, TMEM14B, RFTN1, CES1, CCNL1, LAMTOR5, ARF6, SEPHS2, ZNF23, AKAP1, PCF11, GDE1, HLA-DMB, HSD17B13,
CLMP, ZNF880, G0S2, SEC23A, HLA-G, RGS5, HARBI1, TM9SF2, COQ10B, ABR, PAF1, DENND5A, TMEM167B, IRF8, ADSS1, HEMK1, HLA-DRB3, ZBTB45, PNRC2, CNNM1, PIF1, PAGE1, USP1, SRP9, CIZ1,
EPB41L1, VDAC3, THBS1, CHD8, KIAA1958, VEGFB, SVEP1, EI24, CD27, INO80, GAL3ST4, MAP1S, RPL7L1, SCRN1, DEFB132, PTPRS, SRSF9, MZT2A, GOLPH3, MYL1, RPN1, LMOD1, PPP1R11, SRSF5, TSPYL2,
LY96, HSPB6, MYOC, FGF1, ITIH5, NUP50, ID1, KHSRP, CALM2, NEB, PTGIR, SULF2, TMX2, RNF207, ATN1, RPL37A, SRP14, DCD, PIGC, ZNF80, NHERF2, AMOTL2, RAB8B, SRPX2, LRRC37A3,
HGSNAT, CLDN3, VENTX, NDUFA1, UHMK1, SF3A1, MRFAP1, ATP5F1C, SEC24B, SLC22A24, IKBIP, UBR4, NRROS, BCL7B, HLA-B, EXOSC10, LSM11, LMO2, CHRNA1, LIMS2, DRC2, CD79A, B4GALT2, LAMB3, EXOC6B,
SUSD3, POTEB3, FAM13A, NUP54, ACAD11, GABARAPL2, CD53, HIGD2A, MXRA7, DDX46, EFCAB3, ZNF429, ADH1B, QDPR, GATAD2B, TCP1, RANBP17, XAF1, UPF3B, TMEM45A, MYPOP, THAP12, NRBF2, MAGEA11, ATP6V1G2,
SSU72, FLOT1, PARP3, PLPPR2, MX1, BLTP1, PPP2R5A, MPV17, CCAR1, SCCPDH, H3-3B, CD28, RPL19, SURF4, ITPRIPL1, BMS1, GPCPD1, ANTXR2, ZC3H14, ATP5F1E, NCALD, MUC12, CAV1, RPS27, MYL12A,
REM2, MRGPRF, BLOC1S2, GNAI1, LYSMD3, KRT37, TMEM176B, POLD1, CHCHD7, FAXC, LRIT2, HLA-C, RAB12, PDCD10, ATMIN, TRA2A, SH3BGRL3, LYZL4, RAB3C, FABP4, SLC40A1, USP17L2, MRGPRE, TMEM131, NDUFB7,
USP17L20, NPL, KMT2C, PLLP, SORBS1, IL1R1, GTF2I, COL5A2, MATN1, GATA4, COL9A3, COX7B, DNM2, AGBL1, NPAS3, USP17L18, YIF1A, IGSF22, CYB5A, TDRD1, SYPL1, CPSF6, CDV3, MAPK7, PLIN1,
SECISBP2L, GFPT1, ARHGAP45, RCBTB1, ACKR1, C1QTNF5, DGCR6L, RSPO3, ESR2, ADIPOQ, MAP4, HLA-DRB1, HAL, CKM, SLC26A3, PCNX1, SUPT6H, PRPF38A, ACHE, ZNF33A, HIC1, MNDA, APOBEC3C, PYGB, PSMG4,
FJX1, APOBEC3H, SLC44A1, ANXA5, EFCAB11, HMGB1, SRPX, GLIPR1L2, RPS6KC1, MCF2L2, DNAJC25, CDK9, CFAP126, RALGAPB, GABARAP, REEP5, ILF2, LGALS4, CMKLR1, GPR82, C1QB, GLT6D1, PLBD2, CMC1, MAP3K19,
KDM4C, HTR1D, MT1A, ADAMTSL5, FGL2, COL7A1, DPT, KDM2A, GNAI2, PLIN2, DDX28, SNX9, NPM1, TSC22D3, IRF2BP1, KSR2, BARHL1, ZNF100, RPL36AL, GJB6, KDM1A, ARRDC3, TOMM7, ZFR, TDP2,
CD163, STEAP4, DDI2, CMC2, RRAS, SLC15A3, FRA10AC1, TLE5, KAT7, BSG, H3-4, MS4A1, UBAP2, PLEKHD1, NUP107, IGSF11, CCR1, UTS2, ZNF460, KHDRBS1, MISP, DRC9, WBP2, SMIM14, NNMT,
POTEH, KDM3B, MYL6, ETS1, PLAC9, GADD45GIP1, MMD, FAXDC2, ATRN, RPL29, PLSCR1, ST6GALNAC6, SULT1A4, XKR6, BPNT2, AQP8, CZIB, PCMTD2, KRT20, SFSWAP, UBR5, CCDC66, DMGDH, CCIN, ZNF415,
OLFML1, ALDOC, MAP3K20, ZDHHC7, RPLP0, PRRC2C, ICAM3, TNFSF10, MOB1A, GNL2, TPT1, EIF4A2, ZNF678, PCSK4, CYFIP1, ZNF766, SESN1, ACSL6, FXYD4, MYH4, PLVAP, ATL3, LRRC49, VIPR2, ADGRG7,
NAP1L1, H3C13, JUP, CTSD, ADGRG3, MFAP5, GCC2, ZNF791, NDUFA8, ABRACL, PLK2, LY6G5B, ZNF616, INTS3, AGRP, FSTL1, GAR1, FBXL5, POLR2L, AHI1, RHOQ, UBE2Q2, DDX17, ZNF765, FRMD4B,
EPHX1, KCTD12, RPL6, DYNC1LI2, ARRB2, ATRAID, CDO1, RPL15, ATP13A2, TSPAN13, IFNGR2, BIRC7, PRSS8, DHFR, SLFN5, RPS3, NAGA, FCGR3B, WDR20, HGH1, MICAL3, NEK9, TMEM244, ADRB2, SPECC1L,
CCNDBP1, USP17L10, RBM41, CSMD2, RNF103-CHMP3, MUC13, ARPP19, DPY30, KLF10, IL12B, HNRNPU, F8A1, MED7, NUBPL, PFN4, ACSL1, SNRNP35, MRPL24, BRD7, OR2A1, COL6A2, HEBP1, TWIST2, TRAPPC3, BRCC3,
LCE3E, PDZD9, NMI, HNRNPH2, PLAAT3, MLIP, CALHM1, EIF1B, ENTPD2, RAN, PLCH1, SPTBN1, NLRP7, EFCAB14, ZNF804A, PRMT9, CKS2, LRRC73, SMIM15, PKP2, TPRN, HECTD2, CLPTM1, SDHAF2, MYBPC1,
ATP2A2, POC1A, TXLNG, NDUFB9, NFAT5, SLCO1B1, NOP16, ANGPTL3, CSDC2, RASGEF1B, KCNIP2, TNFSF4, TGFBR2, AFF1, TSPAN8, HIPK1, CEBPD, TNNT3, WIF1, DNAJA1, ASH1L, XRCC6, TTLL8, QRICH1, ZNF652,
ASTN2, YBX1, APCS, CPM, AIFM2, NDUFB10, TFF3, IAH1, RNF5, CHCHD1, COL2A1, IL2RG, GLI2, PIBF1, BEX3, RPLP2, HSPB7, APCDD1L, DCHS2, POMZP3, TRMO, HSFX2, TIMP1, SAMHD1, RSAD1,
LBX1, ZNF91, COXFA4, HSD11B2, CD74, XK, HRK, PARD6A, OTP, RARRES2, BLCAP, TMED2, YLPM1, UBE4A, SERPINH1, HADH, RPL35A, LOX, PRPF6, EFCAB10, LPL, LAPTM5, SEC13, LIPE
